Gene list: Smooth-surface caries
Species: Homo sapiens
Database: Harmonizome dataset GWAS Catalog SNP-Phenotype Associations
Link: https://www.ebi.ac.uk/gwas/search?query=Smooth-surface caries
Set type: phenotype
Association: gene-phenotype associations by manual GWAS curation
Measurement: genetic association by data aggregation from genome-wide association and other genetic association studies

Genes (23):
ITGAL GABRP IRAK3 ANKRD17 CAVIN3 KIF6 LOC101927045 ARHGAP15 PROM1 BPIFA4P AAMP TMEM178B KPNA4 BPIFA2 BBS9 UMAD1 OPCML LOC101927354 RNASET2 LOC100128993 KCNH1 SIPA1L2 DRD3
